calcitonin receptor binding
Mus musculus, Gene Ontology annotations

Binding to a calcitonin receptor.

Identifier: GO:0031716
Parent terms: is a G protein-coupled receptor binding
Aspect: molecular function
Evidence codes: IBA biological aspect of ancestor; IDA direct assay; ISO sequence orthology

Genes annotated directly (2):
- Calca (calcitonin/calcitonin-related polypeptide, alpha): enables, IDA (occurs in smooth muscle cell; occurs in myometrium) PMID:9322931; IBA; ISO
- Calcb (calcitonin-related polypeptide, beta): enables, IBA
